Disease: ectrodactyly, ectodermal dysplasia, and cleft lip-palate syndrome 3
Species: Rattus norvegicus
Database: Rat Genome Database disease ontology annotations
Description: An EEC syndrome characterized by autosomal dominant inheritance of absence of the central parts of the hands and feet, resulting in split-hand/foot malformation, ectodermal dysplasia, and cleft lip with or without cleft palate that has material basis in heterozygous mutation in the TP63 gene on chromosome 3q28.
Identifier: DOID:0060783
Synonyms: EEC3; EEC Syndrome 3
Parent terms: is a EEC syndrome; is a Congenital Foot Deformities; is a Congenital Hand Deformities
Evidence codes: ISO sequence orthology; ISS sequence or structural similarity

Genes annotated directly (1):
- Tp63 (tumor protein p63): ISO from OMIM; ISO from ClinVar PMID:10535733; ISO PMID:11903230; 4 more | susceptibility, ISO PMID:10535733
